Synthesis, Secretion, And Inactivation Of Glucagon-like Peptide-1 (GLP-1) R-HSA-381771
Homo sapiens, Enrichr library Reactome 2022

Set type: genes taking part in a curated pathway
Resource: https://reactome.org/download-data

Genes (21):
SPCS1, GNAT3, FFAR1, GNG13, DPP4, TCF7L2, GPR119, SPCS3, GCG, SEC11C, PCSK1, CTNNB1, GNB1, SPCS2, SEC11A, LEP, PAX6, FFAR4, UCMA, GNB3, CDX2
